# MXI1 MEL cell line mm9

Organism: Mus musculus
Source: Enrichr library ENCODE TF ChIP-seq 2015
Set type: target genes near binding peaks of a transcription factor in ChIP experiments
Resource: http://genome.ucsc.edu/ENCODE/downloads.html

Genes (2000):
Chmp6, Slc46a1, Acadsb, Ogfr, Gm5113, Thoc6, Nr2f1os, Tomm22, Homer1, Fn3krp, AW011738, Helb, Mavs, Cwc25, Prim2, Csnk1g2, Rpsa, Kdm4b, Ubash3b, Dync2i2, Zdhhc8, Cplx3, Rnf227, Mlf1, Spout1,
Prpf31, Prpsap1, Ccdc77, Gtf2b, Pacs2, Sh3bp5l, Senp2, Gnptg, Cdc25c, Exoc8, Plxna3, Tnpo3, Ankrd37, Pus3, Nutf2-ps1, Tbc1d10a, Llgl1, Zfand2b, Pcca, Serf2, Pura, Cnnm2, Commd10, Impa2, Cbx8,
LOC100504703, Phospho2, Psph, Mpp2, Kcp, Med26, Armc6, Mbd3, Paf1, Bax, Mtmr12, Tbc1d2b, Nufip1, Nip7, Cars2, Cpt1a, Erlin2, Emc7, Usp30, 1110036E04Rik, Dusp23, Heatr5b, 9130008F23Rik, Rhno1, Tmem185b,
Wdr55, Lrrc46, H2-T10, Chchd5, Slc66a3, Stk26, Neat1, Parp10, Gm16023, Sfxn3, Cdc42, Cenpq, Blzf1, Phf20, Llph, Per2, Anks3, Ptpa, Nfrkb, Ppp1r1b, Prelid2, Dpp8, Por, Hmgn1, Chchd2l2,
Psma4, Ttc27, Rwdd2b, 4930429B21Rik, Pnpt1, Wdr5, Vps29, Zfp106, Dnpep, Ciao3, Cxxc1, Dolpp1, Recql4, Pik3c3, Tmem165, C2cd2l, Tm9sf4, Sclt1, LOC666331, Id3, Lrrc27, Slc2a6, Otub1, Tulp4, Syne3,
Tmem186, Wipi2, Cdk8, Gsn, Fam174a, Rpl7l1, Sos1, Polr3g, Plek2, Slc52a2, Slc61a1, Tpt1, Slc39a14, Erich1, Ddx10, 9430038I01Rik, Tspo, Hras, Tnfaip8l1, Sertad2, Irak1bp1, Inpp5f, Yipf2, Castor1, Slc25a43,
Klhl12, Taok3, Mrpl11, Gm15417, Ppcs, B3galt4, Ndufa12, 4930413G21Rik, Nup42, Xrcc5, Haghl, Arih2, Zfp706, Dhrs11, Vasp, Ncbp2as2, Lrch1, Tspyl3, Ubxn6, Hspd1, Tysnd1, Abca2, Rabif, Yju2, Ankrd52,
Pacs1, Ero1b, Bbs4, Nxt2, Gm2093, Fbxw11, Hspbp1, 2510039O18Rik, AW209491, AU019823, Zfp609, Epg5, Mrps9, Trpc2, Pycr2, Zbtb22, Abcf2, Mcts1, Ap5b1, Rpusd3, Sec24b, Tgfbrap1, BC048403, Tceal9, Rnaseh1,
Racgap1, Nup188, Adprm, Dnaaf1, Tbc1d16, Ndufv1, Ccno, Arhgdig, Prdm15, Gcc2, Nbeal1, Lpin2, Pfkl, Coro1c, Cox10, Kif2c, Ppil3, Zfp971, Rabepk, Spryd4, Ehhadh, Tinf2, Fus, Parp6, Elk1,
Bud13, Commd1, Psmd10, Tfe3, Rps28, Ttc19, Rhbdd3, Bsdc1, Vps26c, Rnps1, Glt8d1, Ciz1, Tpst2, Gpatch11, Stx4a, Rsf1, Hid1, Ano10, Slc7a11, Vps4b, Nutf2, Usp5, Coa4, 1700003E16Rik, Spink10,
Ppil4, Gm16062, Ift20, Usp53, Vps26b, Dhrs7, Tdrd5, Lsm1, Idh3g, Lins1, Arhgap35, Zbtb11, Arl6ip4, Gart, Sec13, Dpcd, Nol11, 4930509E16Rik, Meiob, Anapc4, Znrd2, Arhgap26, Haus8, Cnot4, Ctnnbl1,
Pcyt1a, Slc29a2, Rhebl1, Plcg1, Idh3b, Tfb2m, Tesk2, Ppil1, Isyna1, Atp6v1e1, Rexo4, Wdr7, Atxn2, Heatr1, Nedd4l, Pfdn2, Rassf1, Tsn, Leng8, Elmod2, Tmem221, Slc35b4, 1700065D16Rik, Klhdc2, Prepl,
Las1l, Acy1, Dnaja3, Ascc2, Cbr1, Mindy2, Tmed7, Utp14a, Ppm1a, Tmed5, Gtf2h3, Mtor, Tprn, P4hb, Trp53rkb, Riok2, Hsd17b7, Fyco1, Gm6329, Ghdc, Gpr146, Vcf2, Asb13, Trappc8, Pi4k2a,
Erap1, Mlf2, Rsph9, Cyp4f17, Fig4, Thnsl1, Dop1b, Mrps14, Atad3aos, Nprl2, Fbxw9, Taf8, Rnmt, Mllt1, Araf, Tent4a, Ankmy2, Lrrk1, Zfp318, Coa5, Nck1, Gnl2, Eif2b5, Rab35, Phka2,
Cib1, Mycbp, Ttc4, Upf3a, Ubl4a, Cdca8, Gfpt2, BC055324, Mettl25b, Stox1, 2310034G01Rik, Polr1e, Ceacam1, Tcea1, Polr2d, Ska2, AA987161, Lats2, Eef1akmt1, Polr2k, Drap1, Fchsd2, Tdp2, Krit1, Lmbrd2,
Mrps27, Hdlbp, Mfsd1, Ptges2, Hyal2, Cdh24, Ficd, Zc2hc1a, Tuft1, Tnfsf9, Srfbp1, Dmwd, Glod4, Pou4f1, Tmf1, Golph3l, Cep152, Mks1, Tsr1, Lrpprc, Ldlrad3, Gata3un, Erbin, Lss, Snx20,
Tor1aip1, Sgf29, Pim1, Zyx, Ubald1, Thoc1, Atf6b, Cep120, Gm19710, Sltm, Rcbtb1, Tiprl, L2hgdh, Rbm8a, Txndc17, Naa50, Ezr, Gzf1, Setd7, 1700030J22Rik, Nsun5, Nr6a1, Tspan14, Ddx54, Mrpl45,
Psme3ip1, Mrpl35, Ndufb6, Pole4, Sdhaf1, Arl4d, U2af2, Tmem183a, Pak1ip1, Rps6ka5, Opn3, Slc9a6, Chlsn, Stk10, Tubb2b, Ltbr, Sike1, Dynlt1b, Pdxk, 5430405H02Rik, Sco1, Taf4b, Ppdpf, Mrps10, Smim15,
Ap4m1, Il1rap, 3110070M22Rik, Eif1a, Tmem222, Lztfl1, F730043M19Rik, Riok1, Sephs2, Ik, Stat6, Tbrg1, Mt1, Rnf2, Nt5m, Hs2st1, Slc7a6, Zfp647, Babam2, Pip4k2b, Snx9, Dnajc17, Gm12191, Yrdc, Cdkl5,
Rhoq, Nemp1, Psmg1, Ahsa1, Mad2l2, Pex3, Lmbrd1, Kif15, Zdhhc14, Tut1, Ap2b1, Rap1gds1, Cln5, Ndufa5, Aco1, Ddx49, Magt1, Pfas, Pdhb, Stard3, Rmi2, Ubr7, Zfp263, Apoo, Strn,
Rer1, Fzd9, Ddx51, Sft2d2, Uqcc2, Spc24, Ubash3a, Gm15760, Ogg1, Pdp2, Sdha, Psmd2, Ccdc180, Hltf, C8g, Txndc15, Rnf130, Ptcd1, Nkain1, Lpcat1, Kyat1, R3hcc1l, Dnaaf4, 1110065P20Rik, Pin1,
Cnot8, Rbfa, Rab11fip1, Tmtc4, Tut4, Slc22a5, Nubpl, Washc5, Gm20756, Tmem175, Marchf5, Elob, Mvb12a, Pgm3, Ints6, Setx, Atp5mc3, Rmnd5b, Chtf18, Zfp68, Dusp12, Rpa3, Fem1b, Bcap29, Gm20324,
Cbl, Abcc10, Rnf40, Ubac2, Mpp1, Kif20b, Gdf11, Helz, Decr2, Uba5, Rtf2, Mtch2, Tpd52l2, Cyp4f13, Osm, Aars2, Eif2b4, 5830454E08Rik, Immp1l, Gstcd, Ppat, Hmmr, Naa10, Pla2g15, Tmbim1, Aurka,
Pmm1, Uba6, Rplp2, Adcy6, 3110045C21Rik, Ttf2, Serac1, Ndufaf8, Znhit3, Atg4b, Elp4, Calu, Pard6a, Ccnb2, Pdp1, Noc4l, Stxbp4, Atp5mg, D8Ertd738e, Ptp4a2, Vma22, Smarcd1, Sar1a, A930015D03Rik, Aimp2,
Bcl10, Slc75a1, Zfp52, Emd, Ahsa2, Tnrc6c, Ngly1, Rnf214, Ndufa13, Phlda1, Ccdc117, Coq8b, Zfp689, Cpt2, Cln6, Map3k14, Wdr46, Rnft1, Pdia4, Ring1, Smkr1-ps, Tsr3, Atg3, Ncstn, Rrm2b,
Cfdp1, Jpx, Msh5, Tmem184b, Zeb1os1, Poc1b, Hpcal1, Psma2, Wdr6, Fxr2, Rad51b, Qsox1, Manbal, Trim12c, Pim2, Espl1, Vamp4, Exd2, Oga, Abcb8, Ap3m1, Ift54, E2f1, Elmod3, Ppfia1,
Ikzf5, 1700056E22Rik, Elp3, Manf, Bckdha, Cgrrf1, Mtrr, Zfp746, Rnf20, Cox15, Unkl, Prokr1, Taf15, Dlec1, Trmt44, Clcn3, Clp1, Cdadc1, E4f1, Adipor1, Dynlt1a, Dnaaf8, Tvp23b, Zbtb9, Usp4,
Hycc2, Gls2, Qrsl1, Rb1cc1, Sumo3, Swsap1, Mknk1, Gnb1l, Rheb, Ube3d, Exo5, Iars1, Ndel1, Lclat1, BC018507, Mrrf, Tmem218, Ckap2l, Mrpl20, Dis3, Yipf4, Cdk10, Arl10, Tubb4b, Ppox,
Kat5, 1700001G17Rik, Nipsnap2, Mcur1, Ugp2, Ripk3, Tomm6, Tctn1, Tmem9b, Dnajc8, Phtf2, Nckap1, Ccdc57, Tjap1, Mthfd1, Gtpbp6, Zfp959, Ttll9, Wasl, Bcam, Atg4a, Actr2, Entpd7, Rab12, Ndc80,
Ncaph, Zfp449, Taf9, Dpp9, Mrpl49, Cyp4f16, Parpbp, Pelp1, Reep4, Acot6, Slc25a53, Rhbdf1, Fam120b, Atg5, Eny2, Lurap1, Napa, Trim11, Nudt16, Spata2, Srrd, Sec11a, Ube2a, Gtf2h4, 2610318N02Rik,
Gosr2, Dram2, Cpne7, Trip13, Lypla1, Tada2b, Eif5, Wdr54, Klhl8, Trp53bp1, Tnfrsf22, Rxra, Dhx30, Gemin7, Noc3l, Pgm2l1, Zfp688, Lamc1, Ift52, Zfp36, Dcaf17, Rev3l, Fbxl6, Zfp266, Lpcat4,
Tacc3, Slc25a35, Golga1, Gas2l1, Mad2l1, Spin1, Zhx3, Terc, Trafd1, Zzef1, Ntpcr, Scaf11, Uxt, Fam162a, Sel1l, Sil1, Impdh2, Ogdhl, Ccdc74a, Rbm28, Kif2a, Ccne2, Pabpc4, Zbtb12, Htatsf1,
Nfu1, Anxa6, Mrpl58, Nup37, Snora78, BC024978, Tgfa, Eif2d, 1110059E24Rik, Tprg1l, Snhg10, Thoc5, Zfp623, Pnpla7, Hadh, Chac1, Neurl4, Mon2, E230016M11Rik, Dusp5, Vegfb, Ppara, Rab11fip4os1, Rps27, Rec114,
Supv3l1, Cdpf1, Cdip1, Selenow, Fnbp1, Fzr1, Rusc2, BC003965, Alkbh7, Nol8, Mtbp, Tgoln2, Uxs1, Taf1, Arid5a, 1110006O24Rik, Slc33a2, Sec22b, Scarb2, Cutc, B930059L03Rik, Rwdd1, Taf5l, Med28, Aasdhppt,
Mrpl43, Tmem161a, Ankrd6, Thap12, Fbxl12os, Pdf, Polr3b, Ap5m1, Bhlha15, Zfp952, Psmb2, Ddx52, Apex2, Siah1b, Tepsin, Timm50, Ipo4, Crisp2, Rnf139, Mrps17, Spdyaos, Lekr1, Ralb, Gm5069, Dph5,
Gtf2ird2, Rnf10, Sc5d, Meis1, Rab31, Zbtb25, Cmss1, Tmem94, Lrwd1, AI462493, Zfp994, Arv1, Wdr70, Lancl1, Toe1, Ncdn, Zfp142, Sec61b, D2hgdh, Alg5, Snd1, Rhbdf2, Clk2, Ino80b, Fam98c,
Ift22, Tbl2, Gan, Hgsnat, Gnpda1, Sipa1l1, Ptrh1, Ercc3, Gmds, Zfp943, Nup88, Nelfe, Cyth1, Ddost, Zfp113, Zdhhc9, Ttk, Pygb, Mcoln2, Gpalpp1, 4930558J18Rik, Lrrc14, Hgs, Fam161b, Paqr4,
Ess2, Vapb, Chid1, Mief1, Ranbp1, Trappc4, Mrto4, Metap1, Hcfc1, Washc1, Dlst, Samm50, Poc1a, Zcchc7, Wdr81, Spata24, Abcf3, Trabd, Rbm22, Herc2, Slc10a7, Msh2, Pmpca, Cep83, Ntf5,
Ranbp6, Anapc11, Cks1b, Six5, Polr1a, Tbc1d20, Med27, Marf1, 2700099C18Rik, D630045J12Rik, Gps2, Asxl2, Lcmt1, 9430083A17Rik, Ptov1, Lrfn4, Srbd1, Atf3, Farp2, Zdhhc16, Tmem229b, Nfkbib, Ptpn23, Wipf2, Brd9,
Supt6, Scrn2, Suclg1, Pdxk-ps, Acp1, STRA13, Plxnd1, Rad18, Ankrd26, 1110038F14Rik, Lrba, Zfp850, Pum3, Wars1, Ddx5, Spdya, Gnl3l, Higd2a, Mthfr, Slc7a6os, D330023K18Rik, Syf2, Cdca2, Elf4, Tgfb3,
Aamp, Rack1, Tubd1, Nsdhl, Zfp219, Lhfpl5, Vsig10, Sass6, Il1r1, Plk1, Hspa9, Zfp961, Erh, Aurkaip1, Slc35a4, Cebpzos, Ahcy, Gstm4, Mir762, Fen1, Cmtm6, Tonsl, Lpcat3, Ctr9, Ofd1,
Fam76a, Gbf1, Ccser2, Mir207, Pgls, Slc25a1, Itpkb, Trip12, Clock, Cep41, Cenpn, Rps11, Ppig, Mepce, Mettl8, A930016O22Rik, Atp5mk, Acat2, Umad1, Zfp740, Il6st, Gpc4, Cep131, Pten, Ears2,
Vars2, Larp7, G6pdx, Snrnp48, Syngr1, Ccdc40, Glmp, Mrpl27, Cdk18, Brcc3, Wdr35, Taf5, Tceanc, Ap3b1, Atrnl1, Dnaaf19, Mroh8, Ecd, Ccpg1, Tmem65, Slc35b2, Mrpl4, Snx13, Exoc3, Pxylp1,
BC029214, Atxn7l1, Cltc, Pdap1, Coq10b, Enoph1, Vps53, Fads1, Reep6, Dnajc30, Larp1b, Mettl18, Atp8b2, Chsy1, Slc35a2, Snapin, Arhgap30, Mrpl15, Gmpr2, Atp6v1c1, Pmm2, Rab5if, Oas3, Kif18b, Rtel1,
Rsad1, Hsd17b12, Alg8, Polh, Brd10, Usp2, Prdx6, Man2c1, Nub1, Coa7, Cbs, Acyp1, Sf3b4, Pyroxd2, Arl6ip5, Patl1, Dnajc16, Ift57, Armcx5, Dnajb2, Rtn4ip1, Pwp2, Crlf3, Ints11, Phospho1,
Ttll5, Syn1, Dhcr24, Pcbd2, Mastl, Ncf4, Magoh, Sbno2, Psmg2, MLL2, Ccdc71, Habp4, Dgat2, Nup85, Cept1, Rab18, Sf3b2, Prr3, Tsacc, Bid, Ftsj3, Zfp184, Flcn, Gtpbp4, Hsp90b1,
Cwf19l2, Syncrip, Tm2d2, Mix23, Kpna6, Tomm7, Aacs, Chek1, Ppfibp1, St6galnac4, Hnrnpul1, Sugt1, Eif3b, Anxa11, Slf1, Otud6b, Gnl1, Cnnm3, Cc2d1b, Smg8, Polr2f, Tom1, Abcc4, Gpr107, Rrp36,
Pex13, Hmgxb3, Septin5, Wasf1, Nfe2l1, Zswim7, Gpbp1, 1810062G17Rik, Akap17b, Pabir1, Trmt6, Atat1, Dnaja4, Uspl1, Otud5, Gtf3c5, Tubb2a, Kctd2, Arl2, Nap1l4, Cdc14a, Lhpp, Efcab14, Eya3, Kcnh4,
Odf2, Cage1, Pitpnb, Anapc5, Cyb561, Them4, Shb, Plaur, Sec16a, Mettl3, Ythdf1, Slc38a9, Stmn1, Dctn1, Vma21, Aurkb, Lmf1, Mrpl9, Gorab, 2010320M18Rik, Ccdc134, Tnfaip1, Med9os, Arhgap1, Wdr1,
Rps6ka4, Atmin, Zbtb5, Plk3, AU040320, Kdsr, BC037704, Gabbr1, Dnajc13, Ap1s3, Slc10a3, Ovca2, Arl3, Far1, Tdrd3, 2310068J16Rik, Il15ra, Sgo1, Atp6v0b, Trmt2b, Cep85, Cbx5, Pex1, Snx12, Cblb,
Hsdl1, Nrxn1, Ankrd13d, Csrp1, Farsb, Eme1, Ndufs5, Smox, Zc3hav1l, Fam227a, Ddx3y, Cog7, Mapk7, Mef2a, Acox1, Nek9, Ecsit, Pla2g6, Atp5f1c, Bcas3, Trim27, Pygl, Snx32, Ndufa7, Ldlrap1,
Cs, Map3k4, Mpnd, Gle1, Srpra, Rad50, Zfp655, Abhd4, Vps33a, Itpkc, 3110040N11Rik, Secisbp2, Dnai4, BC029722, Zfp84, Hps4, Ipmk, Mapk8, Ptpn7, Gatd1, Zfp661, Zfp229, Pet100, Prdx1, H2-T11-ps,
Irak4, Polr3f, Eda2r, Mpz, Hax1, Slc60a2-ps2, Ramac, Ankrd9, Tmem39b, Gabarapl2, Psen1, Kat2a, Zfp568, Rasgrp2, Bet1, D930048N14Rik, Dgat1, Exosc7, Mrps23, Ufd1, E2f7, Tmem167, Tle6, Kif4, Vps33b,
Cct5, Mir5131, Sec24d, Safb2, Pold2, Emilin2, Zfp784, Ndufaf3, Dmac2, Pex5, Zfp566, Hcfc1r1, Vps28, Zfp933, Cdh15, Nab1, Ctsc, Xaf1, H2-T23, Pqbp1, Brd3, Cdk2ap2, Selenbp1, Zfp764l1, Ppp4r3b,
Ddx24, Rpap3, Ptrh2, Kif22, Slc60a1, Zfp599, Ogt, Cdca4, Tbc1d15, Zfp457, Med12, Prxl2a, Suv39h2, Acot2, Tmem138, Oat, Traf3ip2os1, Serf1, Ccdc92, Ifnar1, Tmem9, Ephx1, Skic3, Spryd3, Vps35,
Apobec3, Mib2, Dcaf6, Yeats2, Zbtb44, Edem2, Rab5a, Ehbp1l1, Ruvbl2, Zfp458, Arid4a, Mrnip, Ttll1, Airim, Nek4, Nckap5l, A330041J22Rik, Ndufs6, Golga3, Stim1, Ttc7, Aifm1, Cd37, Mtx1, Pigs,
Prkacb, Oxnad1, Rtraf, Qtrt2, Ntmt1, St13, Ccdc61, Zfp51, Kras, Apmap, Gak, Cops3, Cox7b, Pitpnm1, Tgs1, Slc25a44, Trappc2, Pop7, Carm1, Ikbkg, Ddx41, Zmat3, Eps15l1, Spsb3, Rnf215,
6330549D23Rik, Txn1, Wdr48, Retreg3, Mdh1, Sapcd1, Rasal1, Eef2, Pik3r5, Cd320, Hinfp, Tomm40l, Nipbl, Zfp59, Abcg4, Zfp874b, Dclre1b, Tmem232, Hipk1, Mogs, Zfyve21, Nit1, Hexd, Plpp7, Gprasp3,
Tmco6, Ift172, Thada, Snrnp25, Zfp874a, Psme1, Vrk1, Rad51ap1, Gga3, Dhrs13, Mrps18a, Banf1, Depdc7, Trmt1, Cptp, Gatb, 1810030O07Rik, Neurog2, Ccnb1, Tpra1, Leo1, Baz2a, Ifitm2, Abcd3, 1700066M21Rik,
Eola1, Whr1, Wdr59, Rap2a, Meak7, Rbsn, Jmjd8, Miip, Selplg, Tmem33, Grhl1, Coprs, Fos, Stom, Vav1, 5430416N02Rik, Rps27rt, Ptpn13, Pdxdc1, Cfap410, Galnt7, Ccdc9b, Dpf3, Ndufa2, Emc4,
Tent5c, Gfer, Brd8, Rab24, T2, Antkmt, Cenpi, Ptma, Ubxn1, Kif17, Ctdsp2, Zfp944, Agpat4, Gpn3, Lcmt2, Fbxl4, Zfp719, Spag9, Dhx29, Mrm3, Vkorc1l1, Efnb1, Rpgrip1l, Smyd2, Slc39a6,
Agap3, Arap1, Tmem120a, Ccdc88c, Prkcsh, Zfp101, Sun1, Gm16677, Nrtn, 1110038B12Rik, Scpep1, Zdhhc18, Gatc, Eif4a3, Micos13, Cops8, Hspa14, Rad9a, Mrpl30, Casc3, Cnbd2, Psme3, Timm17a, Harbi1, Dph2,
Wdr3, Fzd5, Kctd5, Ap3s1, 2310011J03Rik, Slc25a14, Icam1, Myo9b, Ccdc126, Spty2d1, Gphr, Trp53inp1, Smg6, Endov, Surf6, Mrps5, Polb, Ube2j1, Timm22, Tspyl2, Mon1a, Wdfy2, Zfp942, Sae1, Smu1,
Mims1, Spg11, Fam32a, Alyref, Unc50, Chaf1a, Efna3, Mettl4, Cct8, Trpt1, Acadvl, Elp1, Ddx56, Coasy, Ubald2, Ggcx, Snrnp40, Nol6, Adam15, Ercc6, Polr2e, Gpank1, Sdf2, Alkbh6, Hacd3,
Gm9895, Mir5135, Fam107b, Fut4, Gm6787, Irf2, Aldh2, Ndufv2, Taf12, Nipal3, Dctn6, Zfp758, Mrps26, Mrpl24, Rnf4, Abca5, Rab39a, Prcp, Scaf8, Tyw2, Zbed5-ps, Tmem242, Thap4, AY074887, Mgat4b,
4930563E22Rik, Bmp1, Gm7367, Pex19, Mis18bp1, Clpx, Dennd6a, Lysmd4, Ndufaf6, Ptcd2, Nek2, Exosc8, P2ry1, Pik3c2b, Cfap96, 1700113A16Rik, Mob3c, P4ha2, Foxo4, Zfp367, Pin4, Ranbp2, Apoo-ps, Homez, Traf5,
Liat1, 4930520O04Rik, Rsu1, Bicd2, Rps6kb1, Dpp7, Puf60, Spice1, Ddhd1, Intu, Rnf123, Top1mt, Noxo1, Lmnb2, Lrrc56, Tmem107, Slc25a12, Ggnbp1, Mrpl37, Xrcc4, Btd, Zfp40, Acads, Gfm2, Zfp94,
Dxo, Ube3a, Tfcp2, Ankle2, Acaa2, Hat1, Xrcc1, Slc26a2, Poglut2, Lap3, Spast, 1810055G02Rik, Hnrnph3, Strn3, Tsen34, Amz2, Chst12, Creld2, Ntan1, Ilf3, Mrps22, Ano8, Ddx27, Dleu2, Lrig2,
Cfap298, Coq8a, Coq2, Dnaaf10, Ppp1r14b, Tefm, 9430091E24Rik, Rbm6, Cbx7, Stradb, Tfdp2, Glg1, Gapdh, Zfp1004, Ubn2, Zfyve19, Sh3bp5, Per3, Stx12, Qsox2, Prelid1, Arl16, Oser1, Wdr45, Med9,
Tmub1, Slc25a30, Actr6, Slx1b, Eif2b1, Cops7b, Dock2, Mcph1, Mrps16, Ggct, Lrrc51, Dusp9, Vcf1, Asrgl1, Eef1d, Ttc38, Cox11, Aqp11, Plin3, Lysmd3, Skic8, Exosc4, Fam219a, Dph3, Atad1,
Vill, Cep68, Eef1e1, Mat2a, Pknox1, Arl5b, Zfp760, Ncs1, Rbis, Pih1d2, Shcbp1l, Prorp, Pign, Urgcp, Diablo, Gm9776, Kctd21, BC026590, Zfp13, Rnf13, Sptb, Copb2, Syp, Tmem59, Tbrg4,
Paics, Mob3a, Spag5, Tbccd1, Nr1i2, Trak2, Cd9, Trappc13, Anapc16, Rnaseh2b, Atrip, Fam20b, Anxa5, Poll, Cdc73, Aebp2, 2310061I04Rik, Setdb1, Psmb4, Antxr2, Ift38, Zfp598, Sgta, Bbs12, Nprl3,
Hspe1, Lsg1, Stx1a, Fam149b, Msto1, Ube2n, Entr1, Slc35a5, Ly96, Snai3, Zfp472, Kank2, B9d1, Rpl30, Fam3a, Gpt2, Sh2b3, Pole3, Radx, Entpd4, Batf, Mlxip, Abhd12, Myl12b, Acot8,
Fancg, Kdm1b, Dctpp1, Ssr2, Miga2, Prep, Ubap2l, 1700016H13Rik, Rnaset2b, 4933408J17Rik, Pdcd6, Ankzf1, 1110059G10Rik, Got1, Dnm2, Gemin6, Rgs19, 1700018L02Rik, Trib3, Smad4, Usp16, Clpp, Rnf185, Map4, Ptbp1,
Ap1ar, Pkmyt1, D3Ertd751e, Ccdc93, Mfsd6, Sdf2l1, Aven, Pogk, Ikbkb, Cd55, Coq6, Ddx55, Cfap119, Taf2, Ddt, Abtb1, Ccdc167, Sirt2, Spring1, Dag1, Immt, Sf3b5, Etv3, Arfgef1, 1810034E14Rik,
Arid4b, Kcnn1, Adck1, Slc20a1, Pycr1, Tmem240, Rapgefl1, Rad52, Cfap68, Afg2a, Cog8, Rpp38, Ift88, Tmem217, Zfp729a, Gprasp1, Prmt5, Castor2, Pofut2, Ccdc32, Nol10, Cyb5r3, Rnf24, Zfp873, Cplane1,
4930473A02Rik, Slc30a5, Apbb3, 5730405O15Rik, Snf8, Grpel2, Nadsyn1, Atp6v0d1, Suco, Rpf1, Plcg2, Gfod2, Tbck, Hars1, Isg20l2, Psrc1, Fam50a, Zfp64, Cggbp1, Hdgfl2, Baiap2, Adgrv1, Hint3, Cbarp, Qtgal,
Mzt1, Fars2, Dnaaf5, Tmem52, Zcchc24, Tspan5, Arfip1, Dcaf11, Kdm2b, 9530068E07Rik, Csnk2b, Cdk20, Armc9, Tusc2, Trmt1l, Hdac3, Snord55, Cetn3, Pikfyve, Snx18, Trnau1ap, Sertad1, Klhdc10, D330041H03Rik, Thoc3,
Ppp2r1a, Acsf2, Hbegf, Srp72, Cdk4, Gm4532, Grk4, Glmn, Fbxw10, Ercc2, Zc3hav1, Fbxo4, Akr1b1, Adipor2, Slc9a8, Letmd1, Acd, Hsf1, Stk40, Zfp759, Ankle1, Snx8, Dusp18, Rragc, BC051226,
Dda1, Xkr8, Pbdc1, Mboat7, Prpsap2, Prkag2, Nsmce2, Rsl24d1, Uqcrb, Cops6, Etv4, Slc25a26, Snord42b, Ghitm, Zc3h3, Cox6a2, H6pd, Klhl9, Ola1, Ddx20, H2-K1, Ap5z1, Ankib1, Slc22a21
